Organism: Homo sapiens
Source: miEAA, miRWalk GO mature

microRNAs (34):
- hsa-let-7c-5p
- hsa-let-7d-5p
- hsa-miR-1226-3p
- hsa-miR-124-3p
- hsa-miR-137-3p
- hsa-miR-148b-3p
- hsa-miR-155-5p
- hsa-miR-15b-5p
- hsa-miR-17-5p
- hsa-miR-18a-5p
- hsa-miR-192-5p
- hsa-miR-193b-3p
- hsa-miR-19b-3p
- hsa-miR-200a-3p
- hsa-miR-20a-5p
- hsa-miR-21-5p
- hsa-miR-214-3p
- hsa-miR-215-5p
- hsa-miR-221-3p
- hsa-miR-24-3p
- hsa-miR-29b-3p
- hsa-miR-30a-5p
- hsa-mir-31
- hsa-miR-324-5p
- hsa-miR-331-3p
- hsa-miR-335-5p
- hsa-miR-33a-5p
- hsa-miR-34a-5p
- hsa-miR-375-3p
- hsa-miR-532-3p
- hsa-miR-590-3p
- hsa-miR-615-3p
- hsa-miR-744-5p
- hsa-miR-98-5p

microRNA set: GO0035257 nuclear hormone receptor binding
